positive regulation of norepinephrine uptake (GO:0051623)
Homo sapiens, miEAA, GO Annotations indirect mature

microRNAs (107):
- hsa-let-7a-5p
- hsa-let-7b-5p
- hsa-let-7c-5p
- hsa-let-7i-3p
- hsa-miR-1-3p
- hsa-miR-100-5p
- hsa-miR-1200
- hsa-miR-124-3p
- hsa-miR-127-5p
- hsa-miR-1275
- hsa-miR-1295a
- hsa-miR-1303
- hsa-miR-1307-3p
- hsa-miR-145-5p
- hsa-miR-16-5p
- hsa-miR-191-3p
- hsa-miR-192-3p
- hsa-miR-196a-5p
- hsa-miR-19a-3p
- hsa-miR-19b-3p
- hsa-miR-216a-5p
- hsa-miR-218-5p
- hsa-miR-221-3p
- hsa-miR-222-3p
- hsa-miR-3176
- hsa-miR-320a-3p
- hsa-miR-324-5p
- hsa-miR-326
- hsa-miR-329-5p
- hsa-miR-33a-5p
- hsa-miR-33b-5p
- hsa-miR-3529-3p
- hsa-miR-3611
- hsa-miR-3613-3p
- hsa-miR-3680-3p
- hsa-miR-378a-3p
- hsa-miR-382-3p
- hsa-miR-3912-3p
- hsa-miR-3973
- hsa-miR-412-3p
- hsa-miR-4260
- hsa-miR-4282
- hsa-miR-4289
- hsa-miR-432-3p
- hsa-miR-4324
- hsa-miR-4328
- hsa-miR-4464
- hsa-miR-4477a
- hsa-miR-450a-2-3p
- hsa-miR-450b-5p
- hsa-miR-4525
- hsa-miR-455-3p
- hsa-miR-4665-5p
- hsa-miR-4698
- hsa-miR-4699-5p
- hsa-miR-4723-5p
- hsa-miR-4748
- hsa-miR-484
- hsa-miR-493-3p
- hsa-miR-493-5p
- hsa-miR-5010-5p
- hsa-miR-506-3p
- hsa-miR-507
- hsa-miR-5195-3p
- hsa-miR-520g-3p
- hsa-miR-520h
- hsa-miR-524-3p
- hsa-miR-525-3p
- hsa-miR-544a
- hsa-miR-544b
- hsa-miR-548aa
- hsa-miR-548ac
- hsa-miR-548ap-3p
- hsa-miR-548bb-3p
- hsa-miR-548d-3p
- hsa-miR-548h-3p
- hsa-miR-548l
- hsa-miR-548n
- hsa-miR-548t-3p
- hsa-miR-548z
- hsa-miR-557
- hsa-miR-5572
- hsa-miR-5681a
- hsa-miR-5698
- hsa-miR-5702
- hsa-miR-605-5p
- hsa-miR-626
- hsa-miR-644a
- hsa-miR-6507-3p
- hsa-miR-6510-3p
- hsa-miR-6738-3p
- hsa-miR-6751-5p
- hsa-miR-6772-5p
- hsa-miR-6803-5p
- hsa-miR-6870-3p
- hsa-miR-6870-5p
- hsa-miR-6872-3p
- hsa-miR-6876-3p
- hsa-miR-7-1-3p
- hsa-miR-7-2-3p
- hsa-miR-7109-5p
- hsa-miR-7111-5p
- hsa-miR-744-5p
- hsa-miR-8063
- hsa-miR-92a-3p
- hsa-miR-93-3p
- hsa-miR-937-5p
